Organism: Caenorhabditis elegans
Source: Gene Ontology annotations
Aspect: molecular function
Evidence codes: IPI physical interaction

Genes annotated directly (1):
- unc-104 (Kinesin-like protein unc-104): enables, IPI with ptl-1 PMID:21569846

GO term: tau protein binding
Binding to tau protein. tau is a microtubule-associated protein, implicated in Alzheimer's disease, Down Syndrome and ALS.
Identifier: GO:0048156
Parent terms: is a cytoskeletal protein binding
